Organism: Xenopus laevis
Source: Gene Ontology annotations
Aspect: biological process
Evidence codes: IEA electronic annotation; IMP mutant phenotype; ISS sequence or structural similarity

Genes annotated directly (4):
- lamtor1.S (late endosomal/lysosomal adaptor, MAPK and MTOR activator 1 S homeolog): acts upstream of or within, IEA; ISS
- meis3.L (Meis homeobox 3 L homeolog): acts upstream of or within, IMP PMID:14660437
- spdyc.L (speedy/RINGO cell cycle regulator family member C L homeolog): acts upstream of or within, IMP PMID:10202150; IMP PMID:10465793
- spdyc.S (speedy/RINGO cell cycle regulator family member C S homeolog): acts upstream of or within, IMP PMID:10465793

Genes annotated directly: acts upstream of or within, IEA (14):
cartpt.L, cartptl.L, cartptl.S, gadd45g.L, gadd45g.S, gpr37.L, gpr37.S, gpr37l1.S, map2k7.L, map2k7.S, map3k7.L, map3k7.S, MGC145330.L, MGC145330.S

Genes annotated directly: acts upstream of or within, ISS (4):
- cd81.L (CD81 protein L homeolog)
- lpar1.L (lysophosphatidic acid receptor 1 L homeolog)
- lpar1.S (lysophosphatidic acid receptor 1 S homeolog)
- meis3.S (Meis homeobox 3 S homeolog)

Further genes annotated to more specific terms (32):
- edar.L (ectodysplasin A receptor L homeolog)
- rell1.L (RELT-like 1 L homeolog)
- rell2.L (RELT-like 2 L homeolog)
- rell1.S (RELT-like 1 S homeolog)
- garem1.L (GRB2 associated regulator of MAPK1 subtype 1 L homeolog)
- fzd4.S (frizzled class receptor 4 S homeolog)
- pde8a.S (phosphodiesterase 8A S homeolog)
- tnfrsf19.L (tumor necrosis factor receptor superfamily member 19 L homeolog)
- ern2.L (endoplasmic reticulum to nucleus signaling 2 L homeolog)
- mak.L (male germ cell associated kinase L homeolog)
- edar.S (ectodysplasin A receptor S homeolog)
- crkl.S (v-crk avian sarcoma virus CT10 oncogene homolog-like S homeolog)
- traf4.L (TNF receptor associated factor 4 L homeolog)
- wnt11.S (Wnt family member 11 S homeolog)
- ern1.S (endoplasmic reticulum to nucleus signaling 1 S homeolog)
- ern2.S (endoplasmic reticulum to nucleus signaling 2 S homeolog)
- taok3.L (TAO kinase 3 L homeolog)
- sh3rf1.S (SH3 domain containing ring finger 1 S homeolog)
- ern1.L (endoplasmic reticulum to nucleus signaling 1 L homeolog)
- taok1.S (TAO kinase 1 S homeolog)
- tlr3.L (toll like receptor 3 L homeolog)
- eda2r.L (ectodysplasin A2 receptor L homeolog)
- tnfrsf19.S (tumor necrosis factor receptor superfamily member 19 S homeolog)
- map3k10.L (mitogen-activated protein kinase kinase kinase 10 L homeolog)
- wnt11b.L (wingless-type MMTV integration site family, member 11B L homeolog)
- pik3r5.S (phosphoinositide-3-kinase regulatory subunit 5 S homeolog)
- taok1.L (TAO kinase 1 L homeolog)
- crkl.L (v-crk avian sarcoma virus CT10 oncogene homolog-like L homeolog)
- taok2.L (TAO kinase 2 L homeolog)
- axin1.L (axin 1 L homeolog)
- pde8a.L (phosphodiesterase 8A L homeolog)
- garem1.S (GRB2 associated regulator of MAPK1 subtype 1 S homeolog)

GO term: positive regulation of MAPK cascade
Any process that activates or increases the frequency, rate or extent of signal transduction mediated by the MAPK cascade.
Identifier: GO:0043410
Synonyms: positive regulation of MAP kinase cascade; positive regulation of MAP kinase kinase kinase cascade; positive regulation of MAPKKK cascade; positive regulation of mitogen activated protein kinase kinase kinase cascade; positive regulation of mitogen-activated protein kinase cascade; positive regulation of mitogen-activated protein kinase kinase kinase cascade
Parent terms: is a regulation of MAPK cascade; is a positive regulation of intracellular signal transduction
Regulates: positively regulates MAPK cascade
Child terms with annotated genes: positive regulation of stress-activated MAPK cascade (4); positive regulation of MAP kinase activity (2); positive regulation of JNK cascade (19); positive regulation of ERK1 and ERK2 cascade (6); positive regulation of p38MAPK cascade (3)
